aortic smooth muscle
Sus scrofa, TISSUES (Jensen lab), knowledge channel; confidence from 1 to 5

Identifier: BTO:0001685
Parent terms: is a smooth muscle; is a vascular smooth muscle; part of aorta
Aspect: BrendaTissueOBO

Genes annotated directly (3):
- AGTR1 (angiotensin II receptor type 1): confidence 4, UniProtKB-RC
- CAMK2D (calcium/calmodulin dependent protein kinase II delta): confidence 4, UniProtKB-RC
- MYH11 (myosin heavy chain 11): confidence 4, UniProtKB-RC
